Transcription factor: ZNF208 (zinc finger protein 208)
Species: Homo sapiens
Database: ChEA3 tissue library, ovary
Content: genes co-expressed with the factor in samples of this tissue

Co-expressed genes (300):
ZNF626 ZNF493 KANSL1L ZNF98 XRN1 BAZ2B ZNF99 ZNF506 DNAH14 ATAD2B ZNF254 EPC1 ZNF772 ZNF440 ZNF737 SCAI N4BP2 ZNF708 COL14A1 ZNF844 GDAP2 ZC3H6 CYP4Z1 CHD6 AHR
PBRM1 ZBTB44 ZNF93 ZNF681 CARF SENP7 ZNF33A ZNF253 ZNF429 ZNF285 SHPRH VPS13B VPS13C RALGAPA1 ZNF292 ZNF44 VPS8 PCMTD1 CCDC144BP ATM RICTOR PHIP UGGT2 PHC3 RP11-313J2.1
FSIP2 TAS2R13 CATSPERT SPEF2 ANKRD36BP2 KDM6A ZNF209P ERVW-1 USP33 ZNF518A ATF7IP AGO3 ZIK1 ZNF148 KMT2C WDR72 IFT172 CTD-2245F17.3 ZNF117 ARHGAP5 ZNF37A GPM6B ZNF682 SLC15A2 KLHL24
PTBP2 ZBTB37 ZNF322 IKZF2 CCDC66 ARID2 NOX4 ZNF678 ZNF728 IMPG2 ODF2L ZNF808 SOS1 PBX1 NOTCH2NLA SFT2D2 PARP15 BIRC6 LRBA MYO3A EYS DBX2 THADA RANBP17 WDPCP
TRIM38 EML6 TBC1D8B ZNF248 ZNF560 ZFP3 PGM5P2 TNMD ZBTB10 CFAP54 RP11-124L9.2 PLEKHA3 ZNF578 CNOT6L ZNF43 DTWD2 HIVEP1 ZNF528 PPP4R3B CEP350 ZNF501 USP37 DIPK2A COL6A6 DENND1B
TOPORSLP SCAPER ZNF100 PEAK1 FRK ZNF527 RPAP2 TET2 UBR2 CPLANE1 ARHGEF3 ZBTB41 ZMYM2 ZNF529 ZNF595 AOPEP MORC4 KIAA0586 KIF27 ZNF826P NBAS CATSPERB CENPC TTC21B ZNF717
TMEM45A DCAF10 PAK3 MIPOL1 PLCG2 ZNF727 LRP2 ZNF226 ZNF91 KIAA1217 ATP9B INO80D PTPRT HELB PAPOLG FGD4 CCDC171 ZNF546 ZNF90 CHMP1B2P SPATA31C1 GSG1 SUCO ZNF132 ZNF548
ZSCAN12 BRWD1 TRIM22 ZNF107 IL1RAPL2 ANKAR NOX5 VPS50 DNAH11 ZNF470 BCLAF3 ATF7IP2 PATJ SMG1 OR13C4 ZNF426 NPHP3 FZD4 RASEF SOS2 POLR1HASP ZNF283 RSBN1 CRB1 MSR1
ZNF181 TBC1D32 ADAMTSL3 SHISA9 RO60 PLEKHM3 RGS9 ZNF124 TIGD1 SOD2 ICA1 MCM9 NIPBL PPEF2 FER1L5 HOOK3 ZNF605 ASH1L HERC1 RP1-179P9.3 C2CD5 EPM2AIP1 RP11-561N12.2 ZNF252P RMI1
ZNF680 NAALADL2 PEX1 NEK5 TCTN1 CHL1 SAMD13 SESN3 NRSN1 ADGRF5 KCNJ6 CEP192 PCCA ZNF433 NEDD4 KPNA5 UNC80 AKR1B15 NOPCHAP1 DMXL2 ERMN ZNF561 RP11-255H23.2 RMDN2 KALRN
GPR155 ZNF726 PHF3 SPG11 MAP3K1 SLC14A2 KIAA1143 CFAP47 PLXDC2 ZNF623 CEP43 ZNF587 ZNF667 RP11-226E21.4 DNAH7 OR12D3 ZNF564 CDKL5 TRAPPC3L RAPGEF5 SLC9A9 NAB1 PABIR3 MBOAT1 FAM241A
BLTP1 CTAGE16P ZNF730 CADM2 BPIFA1 HEATR5A IFT80 GON4L FRY TMEM67 CAPN7 PCDHB13 ZNF852 HLA-DQA1 INTU DNM3 TDRD1 ZNF85 FAM186A ALMS1 ZNF729 SNX13 ERBB4 ZMYM6 FCGR2B
